Organism: Homo sapiens
Source: Enrichr library PFOCR Pathways 2023
Set type: genes read from a pathway figure of a published paper
Resource: https://pfocr.wikipathways.org/

Genes (9):
- EGFR (epidermal growth factor receptor)
- PDGFRB (platelet derived growth factor receptor beta)
- PLG (plasminogen)
- TGFB1 (transforming growth factor beta 1)
- IL1B (interleukin 1 beta)
- IL1A (interleukin 1 alpha)
- PLAU (plasminogen activator, urokinase)
- SERPINE2 (serpin family E member 2)
- PLAUR (plasminogen activator, urokinase receptor)

Gene set: PMC2784766 F3
Study: PMC2784766
